DPF2 (double PHD fingers 2)
Homo sapiens, TransmiR v3, literature

Repressed microRNAs (1):
- hsa-mir-223: PMID 24332853
